# telomere maintenance in response to DNA damage

Organism: Danio rerio
Source: Gene Ontology annotations
Aspect: biological process
Evidence codes: ISS sequence or structural similarity

Any process that occur in response to the presence of critically short or damaged telomeres.

Genes annotated directly (1):
- nbn (nibrin): involved in, ISS

Further genes annotated to more specific terms (3):
dclre1b, terf2, terf2ip

Identifier: GO:0043247
Synonyms: DNA damage response, telomere maintenance
Parent terms: is a telomere maintenance; is a DNA damage response
Child terms with annotated genes: protection from non-homologous end joining at telomere (4)
